Gene set: PMC3128904 F1
Species: Homo sapiens
Database: Enrichr library PFOCR Pathways 2023
Study: PMC3128904
Set type: genes read from a pathway figure of a published paper
Resource: https://pfocr.wikipathways.org/

Genes (17):
- IRAK4 (interleukin 1 receptor associated kinase 4)
- IRF3 (interferon regulatory factor 3)
- IRF7 (interferon regulatory factor 7)
- MYD88 (MYD88 innate immune signal transduction adaptor)
- TBK1 (TANK binding kinase 1)
- TIRAP (TIR domain containing adaptor protein)
- TLR1 (toll like receptor 1)
- TLR2 (toll like receptor 2)
- TLR3 (toll like receptor 3)
- TLR4 (toll like receptor 4)
- TLR5 (toll like receptor 5)
- TLR6 (toll like receptor 6)
- TLR7 (toll like receptor 7)
- TLR8 (toll like receptor 8)
- TLR9 (toll like receptor 9)
- TRAF3 (TNF receptor associated factor 3)
- TRAF6 (TNF receptor associated factor 6)
